# Flat back of the head

Organism: Homo sapiens
Source: Enrichr library DisGeNET
Set type: genes associated with a disease
Resource: https://www.disgenet.org

Genes (36):
- PEX14 (peroxisomal biogenesis factor 14)
- PEX1 (peroxisomal biogenesis factor 1)
- PEX26 (peroxisomal biogenesis factor 26)
- RPS23 (ribosomal protein S23)
- PEX3 (peroxisomal biogenesis factor 3)
- PEX2 (peroxisomal biogenesis factor 2)
- VDR (vitamin D receptor)
- UBE3A (ubiquitin protein ligase E3A)
- PEX6 (peroxisomal biogenesis factor 6)
- ZNF592 (zinc finger protein 592)
- PTCH1 (patched 1)
- MCTP2 (multiple C2 and transmembrane domain containing 2)
- SLC34A3 (solute carrier family 34 member 3)
- CYP27B1 (cytochrome P450 family 27 subfamily B member 1)
- PEX19 (peroxisomal biogenesis factor 19)
- PEX5 (peroxisomal biogenesis factor 5)
- UBE3B (ubiquitin protein ligase E3B)
- EHMT1 (euchromatic histone lysine methyltransferase 1)
- MAN2B1 (mannosidase alpha class 2B member 1)
- OTUD6B (OTU deubiquitinase 6B)
- KIF11 (kinesin family member 11)
- DPM1 (dolichyl-phosphate mannosyltransferase subunit 1, catalytic)
- PEX13 (peroxisomal biogenesis factor 13)
- TMEM70 (transmembrane protein 70)
- CYP2R1 (cytochrome P450 family 2 subfamily R member 1)
- WDR73 (WD repeat domain 73)
- AMER1 (APC membrane recruitment protein 1)
- INPPL1 (inositol polyphosphate phosphatase like 1)
- LEMD3 (LEM domain containing 3)
- ERF (ETS2 repressor factor)
- PEX10 (peroxisomal biogenesis factor 10)
- PEX12 (peroxisomal biogenesis factor 12)
- PEX16 (peroxisomal biogenesis factor 16)
- SH3PXD2B (SH3 and PX domains 2B)
- PEX11B (peroxisomal biogenesis factor 11 beta)
- ADSL (adenylosuccinate lyase)
